3'-phosphoadenosine 5'-phosphosulfate metabolic process
Pseudomonas aeruginosa PAO1, Gene Ontology annotations

The chemical reactions and pathways involving 3'-phosphoadenosine 5'-phosphosulfate, a naturally occurring mixed anhydride. It is an intermediate in the formation of a variety of sulfo compounds in biological systems.

Identifier: GO:0050427
Synonyms: 3'-phosphoadenosine 5'-phosphosulfate metabolism; 3'-phosphoadenosine 5'-phosphosulphate metabolic process; 3'-phosphoadenosine 5'-phosphosulphate metabolism; 3'-phosphoadenylyl-sulfate metabolic process; 3'-phosphoadenylyl-sulfate metabolism; adenosine 3'-phosphate 5'-phosphosulfate metabolic process
Parent terms: is a sulfur compound metabolic process; is a purine ribonucleotide metabolic process; is a purine ribonucleoside bisphosphate metabolic process; is a oxoacid metabolic process
Aspect: biological process
Evidence codes: IBA biological aspect of ancestor

Genes annotated directly (1):
- cysQ (3'(2'),5'-bisphosphate nucleotidase CysQ): involved in, IBA
